Peptic Ulcer Hemorrhage
Homo sapiens, Harmonizome dataset HuGE Navigator Gene-Phenotype Associations

Set type: phenotype
Association: gene-phenotype associations by automated GWAS curation
Measurement: genetic association by text-mining

Genes (10):
ACE AGT AGTR1 CYP2C9 IL12B NOS3 PLAT PTGS1 SERPINE1 UGT1A6
